Organism: Homo sapiens
Source: Enrichr library COVID-19 Related Gene Sets 2021
Set type: gene sets from coronavirus studies: infection signatures, host interactors and screen hits
Resource: https://maayanlab.cloud/covid19/

Genes (471):
A2M, A4GALT, ABCA2, ABCC10, ABCC3, ABCG1, ABO, ACE, ACO1, ACSL3, ACSS1, ACTN1, ADAM10, ADAM15, ADAM9, ADAMTS15, ADAMTSL4, ADAMTSL5, ADPGK, ADRA2A, AFAP1, AGFG2, AHSP, ALDH18A1, ALDH1A2,
ALDH5A1, ANAPC1, ANKFY1, ANPEP, ARHGAP1, ARHGEF28, ARVCF, ATL3, ATOSB, ATP13A2, ATP2C1, ATRN, AVIL, AZGP1, BLOC1S3, BMPR2, BPIFB1, BTBD1, BTBD9, C2, C3, C5AR1, CA5B, CA7, CAB39,
CADPS2, CAMKK1, CANT1, CCDC142, CCKAR, CCR2, CD163, CD1D, CDH6, CDK5RAP1, CHAD, CHAMP1, CHDH, CHIT1, CHRNA3, CHST2, CHST4, CHTF8, CITED2, CIZ1, CLCA1, CLCA2, CLCN4, CLCN6, CLCN7,
CLEC12B, CLEC1B, CLPTM1, COCH, COL20A1, COL9A2, CPM, CREB3L1, CRTC3, CS, CSF3R, CTPS1, CTSD, CTSG, CYB5R5, CYFIP1, CYP2B6, CYP2U1, DCAKD, DDHD2, DENND4C, DGAT2, DGCR2, DGKH, DLEU7,
DNAJC1, DNASE2B, DOCK5, DPYD, DUSP3, DUSP6, DYM, EDC3, EFTUD2, EIF4G2, ELMO1, ELMO2, EMC1, EMID1, ENTPD3, EPDR1, ERGIC1, ERMP1, ERP27, ERV3-1, EVC, EVC2, EVI5L, EXD2, EXOC2,
EXOC6B, FAM171A1, FAM8A1, FANCC, FANCI, FAR2, FBXO10, FBXO41, FECH, FHL1, FKBP9, FLRT2, FLVCR2, FMO3, FN1, FOXRED2, FPR3, FRMD8, FTO, FUT2, FZD5, GAA, GABRP, GANAB, GANC,
GAPVD1, GEMIN4, GFRA3, GGCX, GINS1, GJB1, GJB2, GNA12, GNG12, GNS, GP2, GPD1L, GPR149, GPRC5B, GPRIN2, GPRIN3, GRK6, GYG2, GYS1, H6PD, HCN1, HEATR5A, HECTD3, HERC3, HEY1,
HGSNAT, HIPK3, HK1, HLCS, HMG20A, HSD3B2, HSPA12A, HSPA13, IFNLR1, IGFBP1, IGFBP4, IL6ST, INTS7, IP6K3, IRAK1, ITGA5, ITLN1, ITPRIP, KANSL3, KCNA3, KCNAB2, KCNN2, KCNQ1, KDM3A, KLF8,
LDLRAD3, LMBR1, LMF1, LMF2, LNPEP, LPCAT3, LPL, LRP11, LRP12, LY75, MAMDC2, MAN1C1, MAN2B1, MAN2B2, MANBA, MAP4, MATN2, MCMBP, MCOLN3, MED16, MEGF9, MEST, MFAP3L, MFSD12, MGAT3,
MID2, MKRN2, MLPH, MMP2, MPEG1, MRC1, MSN, MSTO1, MTA2, MTCL2, MTMR4, MTPAP, MUC2, MVB12B, MYADM, MYC, NAGLU, NCAPD3, NCEH1, NCKAP1L, NCKIPSD, NCOA4, NDST2, NFAM1, NHLRC3,
NHSL1, NOS2, NOTCH3, NPC1, NPNT, NPTX2, NR2E1, NUCB1, NUP133, NUP160, NUP188, NUP205, OAS3, OGDH, OR1K1, OSBPL11, P2RY1, PANX1, PAQR8, PCMTD2, PDE3B, PDXP, PFKL, PIGR, PIGT,
PIK3CG, PIK3IP1, PIK3R5, PIM1, PIWIL1, PLA2G4A, PLBD2, PLD1, PLEKHH2, PLOD1, PNPLA2, POLG, POLR1B, POLR2A, PPAT, PPFIBP2, PPIL2, PPP1R3D, PREP, PRICKLE4, PROS1, PRPF8, PRR18, PSG3, PTGFR,
PTPN9, PTPRM, PXDN, RAB5B, RAF1, RBBP9, RDH11, REC8, RGL1, RILP, RMDN3, RNF26, RPS15A, RPS6KA4, RYR1, SBF2, SCARB1, SCD, SCGB1A1, SCIN, SEC23IP, SEC24B, SEC24D, SEC31A, SEC61A1,
SEL1L, SERHL2, SERPINE1, SF3B3, SFTPA1, SFXN2, SGPL1, SGPP1, SH2D4B, SH3BP2, SH3RF3, SIPA1L1, SLC12A4, SLC15A4, SLC16A1, SLC16A10, SLC16A12, SLC17A5, SLC19A1, SLC1A5, SLC22A3, SLC25A10, SLC25A23, SLC25A25, SLC25A51,
SLC27A1, SLC27A4, SLC29A3, SLC2A6, SLC2A8, SLC35A4, SLC35F6, SLC35G1, SLC38A12, SLC38A7, SLC39A14, SLC39A8, SLC40A1, SLC44A1, SLC44A5, SLC46A1, SLC46A2, SLC47A1, SLC5A7, SLC6A15, SLC6A4, SLC7A1, SLC7A8, SLC9A1, SLCO1A2,
SLCO2A1, SLCO2B1, SND1, SNTB1, SNX19, SNX27, SORT1, SPHK2, SPIN3, SPRY2, SS18, ST6GAL1, ST6GALNAC3, ST6GALNAC6, STARD8, STK10, STK24, STK40, STOM, STT3B, SUMF2, SUN2, SUSD2, SYVN1, TANGO6,
TAS1R1, TBC1D13, TBC1D16, TFE3, TGFBR2, TGFBRAP1, TGM2, THEMIS2, THSD4, TLR1, TM7SF3, TM9SF4, TMBIM1, TMCC3, TMEM117, TMEM184B, TMEM38A, TMEM43, TMEM63A, TMEM86A, TMT1A, TNFRSF11A, TNFRSF21, TNS3, TOP3A,
TOP3B, TOR4A, TPCN1, TPD52L1, TPP1, TRAIP, TRIB3, TRIM35, TSKU, TSPAN8, TTC38, TTC39C, TTC7A, TTC7B, TTI1, TTPA, TUBGCP4, TXNDC5, TYRO3, UBIAD1, UBP1, UBQLN2, UPK3B, VAC14, VASN,
VAT1, VPS41, VPS8, VSIG4, WDR11, WDR48, XG, ZCCHC24, ZDHHC7, ZFP36L2, ZKSCAN7, ZMAT3, ZMIZ1, ZNF227, ZNF274, ZNF45, ZNF699, ZNF836, ZNF846, ZRANB3, ZSCAN20

Gene set: Top 500 up genes for SARS-CoV-2 infection in Rhesus macaques at Group 3 dose in Bronchoalveolar Lavage at 1 DPI from GSE156701
Study: GSE156701
